Organism: Drosophila melanogaster
Source: FlyEnrichr library Anatomy GeneRIF Predicted zscore
Set type: genes predicted for the term from their co-expression with genes already linked to it

Genes (13):
Ca-alpha1D, cac, dlg1, hiw, oc, Piezo, Pkn, Ptp52F, sdt, sgg, sli, ths, wit

Set: hindgut
